GMP synthase (glutamine-hydrolyzing) activity
Gallus gallus, Gene Ontology annotations

Catalysis of the reaction: ATP + XMP + L-glutamine + H2O = AMP + diphosphate + GMP + L-glutamate + 2H+.

Identifier: GO:0003922
Parent terms: is a carbon-nitrogen ligase activity, with glutamine as amido-N-donor
Child terms with annotated genes: GMP synthase activity (1)
Aspect: molecular function
Evidence codes: IEA electronic annotation

Genes annotated directly (1):
- GMPS (guanine monophosphate synthase): enables, IEA
